Organism: Candida tropicalis MYA-3404
Source: Gene Ontology annotations
Aspect: molecular function
Evidence codes: IEA electronic annotation

Genes annotated directly: enables, IEA (64):
- MAK5
- CTRG_02886
- HAS1
- RAD16 (DNA repair protein)
- CTRG_01117
- DBP8
- CTRG_05680
- SNF2 (SWI/SNF catalytic subunit)
- SGS1
- CTRG_02653
- CTRG_03681
- DBP5
- CTRG_02179 (putative ATPase)
- HCA4 (RNA-dependent ATPase)
- CTRG_02428 (uncharacterized protein)
- CTRG_02669 (DNA-dependent ATPase)
- SUV3
- CTRG_01598
- CTRG_02156
- DBP3 (RNA-dependent ATPase)
- CTRG_02670 (DNA-dependent ATPase)
- CTRG_02970
- PRP22
- PRP5
- CTRG_02798 (uncharacterized protein)
- CTRG_04113 (mRNA splicing protein)
- SPB4
- TIF (translation initiation factor eIF4A)
- CTRG_02807
- RAD54 (DNA-dependent ATPase)
- CTRG_00522 (chromatin-remodeling ATPase)
- RDH54 (DNA-dependent ATPase)
- CTRG_04156
- SUB2
- CTRG_01564 (uncharacterized protein)
- CHR1 (RNA-dependent ATPase)
- DHH1
- CTRG_02138 (uncharacterized protein)
- PIF1
- MPH1
- CTRG_01105
- MSS116
- CTRG_00121 (translocase)
- CTRG_06082
- CTRG_03731
- DED1
- CTRG_00840
- CTRG_02522
- CTRG_03994 (chromatin-remodeling ATPase)
- CTRG_02434 (RSC chromatin remodeling complex ATPase subunit)
- FAL1
- CTRG_05135
- CTRG_05883 (RNA-dependent ATPase)
- ISW2 (DNA translocase)
- CTRG_04792 (chromatin-remodeling ATPase)
- SEN1
- CTRG_02323 (DEAH-box RNA-dependent ATPase)
- CTRG_00802
- DBP2
- CTRG_01745
- SKI2
- SWR1 (chromatin-remodeling protein)
- NAM7
- DBP7

Further genes annotated to more specific terms (6):
CTRG_01943 CTRG_03773 CTRG_04789 HMI1 RAD3 RVB2

GO term: helicase activity
Catalysis of the reaction: ATP + H2O = ADP + phosphate, to drive the unwinding of a DNA or RNA helix.
Identifier: GO:0004386
Synonyms: ATP-dependent helicase activity
Parent terms: is a nucleic acid conformation isomerase activity; is a catalytic activity, acting on a nucleic acid; is a ATP-dependent activity
Child terms with annotated genes: DNA helicase activity (7)
